Phenotype: abnormal epidermis inner layer morphology
Species: Xenopus laevis
Database: Xenbase phenotype annotations
Description: Any unspecified morphological anomaly of the epidermis inner layer, such as, for example, abnormal shape or colour.
Identifier: XPO:0102064
Synonyms: abnormal morphology of epidermis inner layer

Genes whose perturbation gives this phenotype (2):
- dsp.S (desmoplakin S homeolog): morpholino injection PMID:30935896
- dsp.L (desmoplakin L homeolog): morpholino injection PMID:30935896
